microRNA set: CRY2
Species: Homo sapiens
Database: miEAA, miRTarBase mature

microRNAs (109):
- hsa-miR-619-5p
- hsa-miR-4650-3p
- hsa-let-7d-5p
- hsa-miR-938
- hsa-miR-1233-5p
- hsa-miR-3612
- hsa-miR-5196-5p
- hsa-miR-6730-5p
- hsa-miR-130b-3p
- hsa-miR-33a-5p
- hsa-miR-6892-3p
- hsa-miR-576-5p
- hsa-miR-2276-5p
- hsa-miR-20a-5p
- hsa-miR-4643
- hsa-miR-24-3p
- hsa-miR-340-5p
- hsa-miR-650
- hsa-miR-6799-5p
- hsa-miR-6831-5p
- hsa-miR-4533
- hsa-miR-8057
- hsa-miR-3689c
- hsa-miR-6883-5p
- hsa-miR-106b-5p
- hsa-miR-3136-3p
- hsa-miR-370-5p
- hsa-miR-532-3p
- hsa-miR-6779-5p
- hsa-miR-6825-5p
- hsa-miR-1273h-5p
- hsa-miR-449b-3p
- hsa-miR-504-5p
- hsa-miR-4793-3p
- hsa-miR-6069
- hsa-miR-651-3p
- hsa-miR-6134
- hsa-miR-20b-5p
- hsa-miR-580-5p
- hsa-miR-603
- hsa-miR-18a-3p
- hsa-miR-6124
- hsa-let-7i-5p
- hsa-miR-2467-5p
- hsa-miR-7106-5p
- hsa-miR-513a-5p
- hsa-miR-3130-3p
- hsa-miR-2277-3p
- hsa-miR-103b
- hsa-miR-6780a-5p
- hsa-miR-7108-5p
- hsa-miR-3689a-3p
- hsa-miR-4753-5p
- hsa-miR-10a-5p
- hsa-miR-149-3p
- hsa-miR-3974
- hsa-miR-30b-3p
- hsa-miR-7155-3p
- hsa-miR-4728-5p
- hsa-miR-6734-3p
- hsa-miR-6768-3p
- hsa-miR-5089-5p
- hsa-miR-4500
- hsa-miR-4496
- hsa-miR-6886-3p
- hsa-miR-3927-3p
- hsa-miR-6077
- hsa-miR-6506-5p
- hsa-miR-4320
- hsa-miR-3689b-3p
- hsa-miR-485-5p
- hsa-miR-3975
- hsa-miR-3188
- hsa-miR-4735-5p
- hsa-miR-4649-3p
- hsa-miR-6785-5p
- hsa-miR-8485
- hsa-miR-8064
- hsa-miR-6778-5p
- hsa-miR-4284
- hsa-miR-4747-5p
- hsa-miR-216b-3p
- hsa-miR-1193
- hsa-let-7f-5p
- hsa-let-7b-5p
- hsa-miR-4263
- hsa-miR-4474-3p
- hsa-miR-93-5p
- hsa-miR-130b-5p
- hsa-let-7g-5p
- hsa-miR-17-5p
- hsa-miR-3939
- hsa-miR-6752-3p
- hsa-let-7c-5p
- hsa-miR-98-5p
- hsa-miR-10b-5p
- hsa-miR-1252-5p
- hsa-miR-642a-5p
- hsa-miR-4458
- hsa-miR-4684-5p
- hsa-let-7e-5p
- hsa-let-7a-5p
- hsa-miR-5582-5p
- hsa-miR-186-3p
- hsa-miR-6812-3p
- hsa-miR-1207-3p
- hsa-miR-519d-3p
- hsa-miR-6884-5p
- hsa-miR-140-3p
